microRNA set: CCCCUCG
Species: Homo sapiens
Database: miEAA, miRBase Seed family mature

microRNAs (1):
- hsa-miR-6795-3p
